Gene set: interstitial cystitis
Species: Homo sapiens
Database: Harmonizome dataset DISEASES Text-mining Gene-Disease Association Evidence Scores
Set type: disease
Association: gene-disease associations from automated text-mining of biomedical literature
Measurement: association by text-mining

Genes (159):
NME1-NME2, NME2, P2RX3, TSPO, CKAP4, FZD8, HBEGF, NGF, TAC1, P2RX2, ZDHHC2, UPK3A, TRPV1, SPRR2G, P2RX1, UPK2, NPS, TJP1, HRH1, CRH, P3H4, LAMTOR3, CASK, TACR1, CMA1,
SYNRG, BNC1, MSRB2, HLA-DQB2, NCAM2, GBP5, XPOT, MSRB3, PTGER1, KNG1, MT1B, HAVCR2, GJC1, SMARCC2, ANO2, UPK1B, CGN, HTR7, GBP2, GSPT1, PSIP1, HRH2, SPAG11A, IL6, RNASE3,
GSTM5, SERPINB4, SPAG11B, UPK1A, CRHR2, CATSPER1, KLK4, MT1F, SIVA1, TRPA1, CALCA, OCLN, P2RY11, PPAN-P2RY11, IFI44L, MKNK1, TYMP, IL17RB, MT1X, MT1E, HSF2, TRPV4, TNFSF14, CCR2, EFEMP2,
ENTPD2, KDM6B, MN1, GJA1, OSGEP, MT1A, UCN3, UBD, ADRB2, CDH1, FOS, GBP1, MT1G, PENK, COIL, LGALS7B, TRPV2, TNF, ORM1, UCN, ITGA1, PDYN, UMOD, CXCL9, RENBP,
BDNF, TAGLN, LRP4, ADCYAP1, PTGFR, CRHR1, SCN9A, TES, CLCN6, CXCR3, MUC7, KLK1, CRAT, P2RY2, BCAN, SUFU, AKR1C2, HVCN1, HM13, EGR3, EYA1, SDC1, ITIH4, KCNA4, PPIG,
ASIC1, IRF6, KITLG, TACR2, CYSLTR1, DCN, CCL2, HRH4, IRGM, HLA-E, REG3A, NKX2-5, SNAP23, CNN1, FGR, FGF10, CSN3, PNPLA2, PTGS2, LHCGR, NSF, OR10R2, NOVA2, TFF2, KCNJ10,
SLC18A3, MUC1, CXCL10, CYP2C8, BAX, IGFBP3, NLE1, MIXL1, KCNJ2
